Organism: Homo sapiens
Source: Rat Genome Database disease ontology annotations
Evidence codes: IAGP association of genotype and phenotype

Genes annotated directly (1):
- TRIM63 (tripartite motif containing 63): IAGP from ClinVar; IAGP from OMIM; IAGP from ClinVar PMID:22821932; 1 more

Disease: hypertrophic cardiomyopathy 31
A familial hypertrophic cardiomyopathy characterized by moderate to severe hypertrophy, high incidence of ventricular arrhythmias, extensive fibrosis, and frequent left ventricular dysfunction that has material basis in homozygous or compound heterozygous mutation in the TRIM63 gene  on chromosome 1p36.11.
Identifier: DOID:0061401
Synonyms: CARDIOMYOPATHY, FAMILIAL HYPERTROPHIC, 31; CMH31; familial hypertrophic cardiomyopathy-31; TRIM63-RELATED DISORDER
Parent terms: is a autosomal recessive disease; is a familial hypertrophic cardiomyopathy
